Transcription factor: EVX1 (even-skipped homeobox 1)
Species: Homo sapiens
Database: ChEA3 tissue library, prostate
Content: genes co-expressed with the factor in samples of this tissue

Co-expressed genes (300):
GS1-259H13.13, MRPL42P4, RP11-119D9.4, ABHD16A, TMEM247, DEFB109D, ABCB1, RP11-903H12.5, RP11-113C12.4, SPDYE18, LDC1P, RP11-536C10.20, PFN1P3, TSSK1B, RFPL1, IFITM4P, HCG22, SIGLEC6, CTD-2104P17.1, ARSLP1, WFIKKN2, RP11-586K12.13, XX-FW81066F1.2, AC055876.1, CYP4F24P,
IGKJ2, RP11-215A19.2, INHCAP, RNASE4, RP11-303G3.6, RP11-506K19.1, RP11-536C10.12, PARP4P3, RP11-403P17.5, REG3A, PPP1R2P1, RP5-937E21.8, OR6E1P, RP11-212P7.1, GLUD1P6, AC025263.3, DEFB131A, RP11-15B24.3, CLDN34, DEFB109B, RP11-382B18.5, ALPI, RP11-433C9.3, RP11-192I24.1, CDX1,
OR8T1P, CSH1, RP11-166N6.3, RP1-172N19.1, SIGLEC22P, RP11-402G3.5, AC004381.8, RP11-343C2.7, RPL23AP51, SIGLEC17P, RP11-605P22.1, RP13-33H18.1, RP11-1221G12.2, CTD-2649C14.1, FAM238A, BMS1P21, FGF10, AC073135.8, CICP6, GOLGA8M, RP11-481L19.3, GS1-600G8.4, AC093063.2, RP11-392E22.5, HSFY2,
AC090774.2, RP11-236F9.2, TRGV5, CTD-2285G11.1, PGA5, AC007228.8, RP11-403I13.4, CSPG4P5, OR2A1, CTD-2313N18.7, RP11-407P15.1, AP005242.1, TRGV1, RP11-697N18.3, RP11-123K3.4, RP4-614O4.11, HCG27, AC005779.2, ENDOU, SAA2-SAA4, ZNF512, LA16C-60G3.6, GOLGA2P2Y, RP11-157L3.6, CAPN3,
ANKRD62P1, CSH2, IGKJ1, RBMY2BP, BCRP7, BPIFB9P, RAB40AL, CTD-2547E10.6, RP11-23J9.6, RP13-210D15.4, IDSP1, RP13-228J13.10, TCP10L, RP11-795F19.5, GS1-124K5.8, RP11-727A23.1, GPAA1P1, BMS1P3, ENPP7P4, AL365273.1, FAM74A3, ADGRG3, RP11-342A23.1, RP11-100G15.10, RP11-182J1.14,
EEF1DP2, OR7E101P, RP11-844P9.2, AP002884.2, ENPP7P1, IL21, RP11-885B4.2, RP11-474N8.9, RP11-727A23.8, RP11-508N22.9, WEE2, C5orf67, MRPL35P3, CYP4A26P, ANTXRLP1, RP11-77K12.5, NRN1L, ANKFN1, SMIM2, RP11-23J9.7, AC010642.2, PDE4DIPP4, ESRRAP2, PCBP2, RPSAP41,
FAM187B2P, RP11-141C7.2, FIGNL2, TRDC, RP11-369J21.13, RP4-809F18.1, FAM86KP, RP11-145E5.5, GOLGA8O, UBE2Q2P6, AC016582.2, AC023908.1, TBC1D26, RP11-141C7.5, ZNF705A, CHST4, CTXN2, CCL27, PPP1R2P4, GPR79P, CCDC33, ENPP7P7, RP11-402G3.3, SPTLC1P1, ENPP7P3,
FAM90A2P, OR5BT1P, RP11-193F5.4, OR9K1P, LILRA4, PYY2, NME2P1, DMBT1, TSSK2, UGT2A3, KLF17P2, DRICH1, RP11-403F21.4, RP11-505K9.4, UBE2Q2P11, ATXN3L, NUP210P3, MIPEPP3, RP11-98L5.5, RP11-404P21.9, RP11-64D22.5, CYP4F25P, RP13-210D15.9, ZCCHC18, CD99P1,
RP11-73B2.6, CYP2G1P, VPS11, CALHM6, PGBD4P3, C3orf85, FAM86FP, LGALS17A, OR5AH1P, BMS1P7, RP11-756A22.7, CLCP1, PTP4A1P6, CICP4, CADM3, RP11-343C2.9, OR5E1P, DEFB109A, DASS-23B5.1, RP3-370M22.8, ULK4P1, IMPA1P1, ANKRD18CP, RP11-69H7.2, RP11-81A22.5,
UPK1A, KIZ, OR52V1P, PRSS51, RP1-37E16.12, RP11-741G21.1, ATE1OSP, RP11-106M3.2, TEX21P, ULK4P2, LINC00674, KRT8P47, CTB-161M19.2, OR7E12P, LGALS9DP, TCAF2P1, ADGRE1, SMURF2P1, ENPP7P2, MOXD2P, PIK3R6, SULT1A2, RP11-340E6.1, RP11-266K4.1, RP4-777O23.3,
MTTP, RP11-55J15.2, ACKR5, RPL13P6, GRIFIN, PKD1L3, AC093724.2, MALRD1, REP15, IDI2, CELF6, CHMP4A, CTD-2666L21.1, NR2E3, RNF186, RP11-100G15.12, RP11-96C23.11, MRPS31P4, RP11-1223D19.1, CR848007.2, CSPG4P13, RP11-65B7.2, GCSHP3, TRIM26BP, UBE2Q2P16,
GUCY2C, RP11-551L14.8, RAB28P5, FDPSP7, RP11-346J10.2, MICE, OR5BK1P, AC108938.5, PTCHD3P1, CLEC20A, KCNE5, HOXA6, HMGN2P27, FAM86HP, SLC6A21P, AP000304.12, GIMD1, ZBTB45P1, NINJ2, RP11-214K3.25, ACOT6, AC092835.2, PTMAP3, ADAD2, NUPR2
